microRNA set: response to hypobaric hypoxia (GO:1990910)
Species: Rattus norvegicus
Database: miEAA, GO Annotations indirect mature

microRNAs (1):
rno-miR-181a-5p
